Organism: Xenopus laevis
Source: Gene Ontology annotations
Aspect: molecular function
Evidence codes: IEA electronic annotation; ISS sequence or structural similarity

Genes annotated directly (2):
- jmjd6.L (jumonji domain containing 6 L homeolog): enables, ISS; IEA
- jmjd6.S (jumonji domain containing 6 S homeolog): enables, ISS; IEA

GO term: peptidyl-lysine 5-dioxygenase activity
Catalysis of the reaction: L-lysyl-[protein] + 2-oxoglutarate + O2 = (5S)-5-hydroxy-L-lysyl-[protein] + succinate + CO2.
Identifier: GO:0070815
Synonyms: peptide-lysine 5-dioxygenase activity; protein lysine hydroxylase activity
Parent terms: is a 2-oxoglutarate-dependent dioxygenase activity; is a catalytic activity, acting on a protein
